# primary autosomal recessive microcephaly 24

Organism: Rattus norvegicus
Source: Alliance of Genome Resources disease annotations
Evidence codes: IEA electronic annotation

A primary autosomal recessive microcephaly that has material basis in homozygous mutation in the NUP37 gene on chromosome 12q23.

Associated genes (1):
- Nup37 (nucleoporin 37): implicated via orthology, IEA based on NUP37 (Hsa)

Identifier: DOID:0051035
Synonyms: MCPH24
Parent terms: is a autosomal recessive primary microcephaly
